NADH dehydrogenase activity
Mus musculus, Gene Ontology annotations

Catalysis of the reaction: NADH + H+ + acceptor = NAD+ + reduced acceptor.

Identifier: GO:0003954
Parent terms: is a oxidoreductase activity, acting on NAD(P)H
Child terms with annotated genes: NADH dehydrogenase (ubiquinone) activity (18); NADH dehydrogenase (quinone) (non-electrogenic) activity (4)
Aspect: molecular function
Evidence codes: EXP inferred from experiment; IBA biological aspect of ancestor; IEA electronic annotation; ISO sequence orthology; ISS sequence or structural similarity

Genes annotated directly (11):
- Enox1 (ecto-NOX disulfide-thiol exchanger 1): enables, IEA; ISO
- Ndufa9 (NADH:ubiquinone oxidoreductase subunit A9): enables, IEA; ISO
- Pyroxd1 (pyridine nucleotide-disulphide oxidoreductase domain 1): enables, ISS; IEA; ISO
- mt-Nd4 (NADH dehydrogenase 4, mitochondrial): contributes to, IBA
- Ndufs8 (NADH:ubiquinone oxidoreductase core subunit S8): contributes to, IBA; IEA; ISO
- Ndufv2 (NADH:ubiquinone oxidoreductase core subunit V2): contributes to, IBA
- Ndufs3 (NADH:ubiquinone oxidoreductase core subunit S3): enables, ISS; ISO
- Aifm1 (apoptosis-inducing factor, mitochondrion-associated 1): enables, EXP PMID:19447115; ISS; IEA; ISO
- Ndufs7 (NADH:ubiquinone oxidoreductase core subunit S7): contributes to, ISS; IEA; ISO
- mt-Nd1 (NADH dehydrogenase 1, mitochondrial): contributes to, IBA
- Ndufs2 (NADH:ubiquinone oxidoreductase core subunit S2): contributes to, ISS; IEA; ISO

Further genes annotated to more specific terms (15):
Adh4, Aifm2, mt-Nd2, mt-Nd3, mt-Nd4l, mt-Nd5, mt-Nd6, Ndufa10, Ndufa2, Ndufb7, Ndufs1, Ndufs4, Ndufv1, Nqo1, Rtn4ip1
